Gene set: PMC8173714-NIHMS1678410-supplement-Supplementary Table 2.xls-OfficialIPEXsig-Supplementary Table 2 - IPEX Signature Genes With Their Average IPEX HD Fold Change In Tregs And Tconvs FOXP3
Species: Homo sapiens
Database: Enrichr library Rummagene transcription factors
Study: PMC8173714
Set type: gene sets mined from supplementary tables of open-access papers
Resource: https://rummagene.com/

Genes (624):
AAAS, ABCA7, ABCF2, ABCF2-H2BK1, ABI2, ABRACL, ACAT1, ACSL5, ACTB, ACYP1, ADAR, AGFG1, AGO2, AGTRAP, AKR1A1, AKR7A2, AKR7A3, AKR7L, ALAD, ANAPC16, ANAPC4, ANGEL2, ANTXR2, ANXA1, ANXA4,
ANXA6, ANXA7, AP1G1, AP1G2, AP2M1, APMAP, APOBEC3B, APOBEC3D, APOBEC3F, APOBEC3G, APOBEC3H, APPL2, AREL1, ARFRP1, ARID5A, ARL2, ARMC8, ARPC1B, ARPC4, ARPP19, ASB13, ASXL2, ATF4, ATF6B, ATF7,
ATG16L2, ATG3, ATG4C, ATG9B, ATOSA, ATP2B4, ATP6AP1, ATXN1L, BANF1, BAZ2A, BBX, BCAP31, BCS1L, BICRAL, BIN1, BIRC2, BLTP1, BMAL1, BOD1L1, BPGM, BRD1, BRK1, BRWD1, BST2, BZW1,
CAPN1, CARD11, CASP1, CASP8, CCDC107, CCDC167, CCS, CCT7, CD200, CD27, CD300A, CD320, CD52, CD53, CD6, CDC25B, CDC42SE2, CDK2AP2, CDK5RAP1, CEBPZ, CEMIP2, CEP78, CEP95, CFAP298, CFAP97,
CFDP1, CFL1, CHAMP1, CHCHD3, CHD1, CHD2, CHD6, CHD7, CHD8, CIB1, CIRBP, CIRSR, CLDN15, CMTM7, CNOT6L, CNOT9, COMMD2, COPB1, CORO1A, COX4I1, CRELD1, CRY1, CS, CSNK1A1, CSNK1D,
CSTB, CSTF2, CTBS, CTNND1, CWF19L1, CYB561D2, CYBC1, CZIB, DAZAP2, DCP1A, DCTN6, DCUN1D1, DDX24, DDX6, DECR1, DEDD, DENND6A, DERL2, DGLUCY, DHPS, DHX36, DIABLO, DICER1, DLD, DNAJB14,
DNASE1, DNHD1, DPAGT1, DRC2, DYNC1LI2, ECHS1, EIF1B, EIF2B3, ELP2, EML4, ENTPD4, ERMN, EWSR1, FAM111A, FAM13A, FBLN5, FBLN7, FBXO21, FBXO3, FBXO7, FBXW5, FCMR, FCRL3, FCRL5, FERMT3,
FGD3, FGFR1, FKBP2, FLI1, FLOT1, FOXO1, FRS2, FTH1, FYRD1, GAB2, GAB4, GALK2, GCN1, GDE1, GGA1, GLCE, GLG1, GLIPR2, GMEB2, GNA13, GNAS, GNL3, GOLGB1, GOLT1B, GON4L,
GPCPD1, GPS1, GRAMD1A, GRK6, GSDMD, GYS1, HABP4, HEATR1, HEMK2, HERC1, HERC4, HIBCH, HIF1A, HIKESHI, HIP1R, HIVEP1, HMG20B, HNRNPD, HNRNPH3, HP1BP3, HSD17B4, HSPA14, HSPA9, HYCC2, ICAM2,
IDS, IKBKE, IL2RG, IL6R, ILF3, INO80D, INPP4A, INPP4B, INPP5K, INTS7, IREB2, IRF3, IST1, ISYNA1, ITGAL, ITPRIP, JAML, KANSL3, KAT6A, KCNAB2, KCTD7, KDM2A, KDM5C, KLF7, KLHL5,
KPNA6, KRAS, KRCC1, KYAT1, LAIR1, LAIR2, LDAH, LIMK2, LMAN2, LMBR1L, LRRC14, LRRC40, LRRC8B, LSM14A, LSM4, LUC7L2, M6PR, MACF1, MACO1, MAP3K2, MAPK8, MAST3, MATR3, MAVS, MCTS1,
MDC1, MEA1, MEAF6, MED11, MED13, MED14, MED15, MED23, MFSD1, MFSD11, MINDY1, MKS1, MORF4L1, MPRIP, MRPL24, MRPL47, MRPL48, MTCH1, MTG1, MTMR1, MTMR12, MTMR14, MTRFR, MUS81, MVB12A,
MYH10, MYL12A, MYL12B, N4BP1, NAA25, NAGA, NBEAL1, NCBP1, NCOR2, NDUFAF3, NDUFAF5, NDUFAF6, NDUFB5, NDUFS3, NDUFV2, NECAP1, NEK4, NFKB2, NHSL2, NIPAL3, NKTR, NLRP1, NME3, NOL4L, NOSIP,
NTHL1, NUCKS1, NUDT5, NUP133, NUP153, NUP210, NUP214, NUP54, NUP58, NUP98, OAS1, OAS2, OGDH, OGG1, OSTF1, OTUD5, OXA1L, PACSIN2, PATL1, PCGF5, PCIF1, PCM1, PDE3B, PDE6D, PDIA4,
PFKFB3, PFN1, PHC3, PHF10, PHF14, PHF3, PI16, PIEZO1, PIGK, PIK3C2A, PIK3IP1, PIKFYVE, PLCB2, PLEKHA2, PLEKHM2, PMVK, POLD2, POLD4, POLR2A, POLR2E, POLR2L, POLR3GL, POMP, POP5, PPP1CA,
PPP1R11, PPP1R16B, PRDX2, PRF1, PRMT1, PROSER1, PRP4K, PRPF40A, PRPSAP1, PRR5, PRRC2B, PRRC2C, PSD4, PSENEN, PSMA1, PSMB10, PSMB9, PSMC2, PSMC5, PSMD11, PSMD12, PSTPIP1, PTGER2, PTPN6, PTPRE,
PTPRF, PUDP, PYCARD, R3HDM4, RAB24, RAB29, RAB30, RAC2, RALB, RANBP2, RANGAP1, RASSF7, RB1CC1, RBBP6, RBCK1, RBM14, RBM14-RBM4, RBM3, RELB, RER1, RGL2, RGS19, RHBDD2, RICTOR, RIF1,
RIGI, RINL, RIOK3, RIPK1, RIPK3, RLIM, RNASEH2A, RNASEH2C, RNF11, RNF167, RNF214, RNF4, RNF7, RPRD1B, RPS6KA1, RPS6KB1, RPUSD3, RUVBL2, RWDD1, RYK, S1PR1, SAE1, SAMD3, SAMD9L, SAMHD1,
SAP30BP, SAR1A, SARAF, SCAF8, SCML4, SDCBP, SEC16A, SEC22C, SELENOH, SELENOT, SEPSECS, SERINC3, SETD1B, SETD2, SF3B1, SFPQ, SFXN1, SHISA5, SHQ1, SIGIRR, SIN3A, SIPA1, SIRPB1, SIRPG, SKIL,
SLAMF6, SLC25A11, SLC25A3, SLC25A44, SLC30A7, SLC38A10, SLC43A1, SLC50A1, SLC66A3, SLC9A8, SLFN12, SLFN12L, SMARCAL1, SMCR8, SMIM14, SNAI3, SNRNP200, SNRPD3, SNW1, SNX9, SON, SOS2, SPATA13, SPIN1, SPON1,
SPRYD3, SREK1, SRSF10, SRSF11, SSBP3, SSH2, SSNA1, SSR1, ST6GAL1, STAM, STAT1, STAT2, STAT3, STAT6, STAU1, STK25, STRAP, STX7, SUPT5H, SUPT6H, SUPV3L1, SYAP1, SYTL1, SYTL3, TAB3,
TACC1, TADA3, TALDO1, TBC1D10C, TBC1D15, TBCA, TBCE, TBCK, TCF12, TET1, TEX264, TFB1M, TFDP2, THAP7, THEM4, THOC3, THUMPD2, TIMM10B, TLN1, TMEM107, TMEM116, TMEM147, TMEM14B, TMEM14C, TMEM14DP,
TMEM14EP, TMEM230, TMEM254, TMEM63A, TMSB4X, TNKS2, TOGARAM1, TOPORS, TP53BP2, TPP2, TPST2, TRAF3, TRIM69, TRMT1L, TRPV2, TSPAN3, TTC21B, TTC7A, TTLL1, UBE2B, UBE2L6, UBN2, UBXN4, UCP2, UFD1,
ULK1, UNC13D, UNC45A, UQCC2, USF3, USP11, USP14, USP16, USP19, USP24, USP3, USP30, USP7, VAMP8, VKORC1, VPS35L, VRK3, WAC, WBP1L, WDR46, WDR48, WHAMM, XPO6, XRCC1, YAF2,
YARS1, YIPF5, YME1L1, YPEL2, YTHDC1, YTHDC2, YY1AP1, ZBTB40, ZCCHC7, ZDHHC16, ZEB1, ZMYM2, ZNF292, ZNF3, ZNF326, ZNF362, ZNF496, ZNF654, ZNF655, ZNF687, ZNF692, ZNF791, ZNF827, ZUP1
